toxaphene
Homo sapiens, Probes & Drugs

Targets (6):
- ALDH1A1 (aldehyde dehydrogenase 1 family member A1): biochemical pActivity 4.85
- CYP3A4 (cytochrome P450 family 3 subfamily A member 4): biochemical pActivity 5.3
- ESRRA (estrogen related receptor alpha): antagonist
- HIF1A (hypoxia inducible factor 1 subunit alpha): biochemical pActivity 4.1
- LEF: biochemical pActivity 4.6
- TSHR (thyroid stimulating hormone receptor): biochemical pActivity 4.4
